dilated cardiomyopathy 1EE
Xenopus tropicalis, Alliance of Genome Resources disease annotations

A dilated cardiomyopathy that has material basis in mutation in the MYH6 gene on chromosome 14q11.2.

Identifier: DOID:0110453
Synonyms: CMD1EE
Parent terms: is a monogenic disease; is a dilated cardiomyopathy
Evidence codes: IEA electronic annotation

Associated genes (1):
- LOC100485637 (myosin-7): implicated via orthology, IEA based on MYH6 (Hsa), Myh6 (Mmu)
